# thiopurine S-methyltransferase activity

Organism: Bos taurus
Source: Gene Ontology annotations
Aspect: molecular function
Evidence codes: IBA biological aspect of ancestor; IEA electronic annotation

Catalysis of the reaction: S-adenosyl-L-methionine + a thiopurine = S-adenosyl-L-homocysteine + a thiopurine S-methylether.

Genes annotated directly (1):
- TPMT (thiopurine S-methyltransferase): enables, IEA; IBA

Identifier: GO:0008119
Parent terms: is a S-methyltransferase activity; is a S-adenosylmethionine-dependent methyltransferase activity
